Organism: Xenopus tropicalis
Source: Gene Ontology annotations
Aspect: cellular component
Further genes annotated only to more specific terms: 2787
Evidence codes: ISS sequence or structural similarity

Genes annotated directly (1):
- fmr1 (fragile X messenger ribonucleoprotein 1): is active in, ISS

GO term: intracellular membraneless organelle
Organized structure of distinctive morphology and function, not bounded by a lipid bilayer membrane and occurring within the cell. Includes ribosomes, the cytoskeleton and chromosomes.
Identifier: GO:0043232
Synonyms: intracellular non-membrane-bounded organelle; intracellular non-membrane-enclosed organelle
Parent terms: is a membraneless organelle; is a intracellular organelle
Child terms with annotated genes: kinetochore (58); chromosome (755); nucleolus (305); lipid droplet (50); centriole (94); aster (1); spindle (186); ribosome (161); cytoskeleton (1332); chromocenter (3); nuclear body (167); mitochondrial cloud (1); proteasome storage granule (2); ribonucleoprotein granule (235); nematocyst (5); mitochondrial nucleoid (13); contractile muscle fiber (123); deuterosome (1); postsynaptic specialization, intracellular component (2); dynein axonemal particle (12)
